Gene set: pancreatitis, alcoholic; pancreatitis, chronic
Species: Homo sapiens
Database: Harmonizome dataset GAD Gene-Disease Associations
Description: disease cluster belonging to disease group unknown (Genetic Association Database)
Set type: disease
Association: gene-disease associations curated from genetic association studies
Measurement: genetic association by data aggregation from genome-wide association and other genetic association studies

Genes (13):
ALDH2, AVEN, CCL2, CFTR, CTRC, CYP2E1, FMN1, HSPA2, PRSS1, PRSS2, RYR3, SERPINA1, SPINK1
